Phenotype: decreased cerebral cortex total cell area
Species: Mus musculus
Database: Mouse Genome Informatics, Mammalian Phenotype annotations of single-gene genotypes
Description: decrease in the total area of all cells contained in the cerebral cortex
Identifier: MP:0020596
Synonyms: reduced cerebral cortex total cell area
Parent terms: is a abnormal cerebral cortex total cell area

Genes whose perturbation gives this phenotype (1):
- Tubg1 (tubulin, gamma 1): Tubg1<tm2.1Ics>/Tubg1<+> PMID:31086189
